# MP_ALVEOLITIS

Organism: Mus musculus
Source: MSigDB 2026.2.Mm, Mammalian Phenotype Ontology

inflammation of the small sac-like dilations of the distal airspace of the lung; acute pulmonary alveolitis involves exudate into the pulmonary alveoli and impaired gas exchange

Members (6):
Akna, Fbn1, Hps1, Lyst, Spta1, Wwtr1

Exact source: MP:0010922
